microRNA set: TENC1
Species: Homo sapiens
Database: miEAA, NPInter mature

microRNAs (3):
- hsa-miR-1275
- hsa-miR-3175
- hsa-miR-4270
